Organism: Homo sapiens
Source: DSigDB
Evidence: PubChem bioassay activity

Targets (93):
- ABL1 (ABL proto-oncogene 1, non-receptor tyrosine kinase): IC50 0.30203 uM
- ADRB2 (adrenoceptor beta 2)
- APAF1 (apoptotic peptidase activating factor 1): IC50_Mean 0.0375 uM
- ATAD5 (ATPase family AAA domain containing 5): Potency 1.8356 uM
- ATG4B (autophagy related 4B cysteine peptidase): IC50_Mean 3.73 uM
- ATXN2 (ataxin 2): Potency 7.0795 uM
- BLM (BLM RecQ like helicase): Potency 0.7943 uM
- CASP3 (caspase 3): IC50_Mean 0.0256 uM
- CASP9 (caspase 9): IC50_Mean 0.0256 uM
- CDC42 (cell division cycle 42): EC50_MICROM 1.614 uM; EC50_MICROM 1.955 uM
- CFTR (CF transmembrane conductance regulator)
- COPS5 (COP9 signalosome subunit 5)
- DCLRE1C (DNA cross-link repair 1C)
- DNMT1 (DNA methyltransferase 1)
- DRD2 (dopamine receptor D2)
- DRD3 (dopamine receptor D3)
- EPAS1 (endothelial PAS domain protein 1)
- EYA2 (EYA transcriptional coactivator and phosphatase 2): Potency 35.4813 uM
- GALK1 (galactokinase 1): Potency 1.8818 uM
- GAPDH (glyceraldehyde-3-phosphate dehydrogenase): Potency 2.2387 uM
- GMNN (geminin DNA replication inhibitor): Potency 0.5174 uM; Potency 9.2 uM
- GRK2 (G protein-coupled receptor kinase 2)
- GSTO1 (glutathione S-transferase omega 1)
- HCRTR1 (hypocretin receptor 1)
- HSP90AA1 (heat shock protein 90 alpha family class A member 1)
- IDH1 (isocitrate dehydrogenase (NADP(+)) 1): Potency 2.5929 uM
- IL1B (interleukin 1 beta)
- JAK2 (Janus kinase 2)
- KLF5 (KLF transcription factor 5)
- L3MBTL1 (L3MBTL histone methyl-lysine binding protein 1): Potency 0.1122 uM
- LYPLA1 (lysophospholipase 1)
- LYPLA2 (lysophospholipase 2)
- MBD2 (methyl-CpG binding domain protein 2)
- MDM2 (MDM2 proto-oncogene)
- MDM4 (MDM4 regulator of p53)
- MITF (melanocyte inducing transcription factor)
- MMP14 (matrix metallopeptidase 14)
- MPI (mannose phosphate isomerase): IC50 6.088 uM
- NCOA1 (nuclear receptor coactivator 1)
- NCOA2 (nuclear receptor coactivator 2)
- NCOA3 (nuclear receptor coactivator 3)
- NCOR2 (nuclear receptor corepressor 2)
- NFE2L2 (NFE2 like bZIP transcription factor 2): Potency 2.3109 uM
- NOD1 (nucleotide binding oligomerization domain containing 1)
- NOD2 (nucleotide binding oligomerization domain containing 2)
- NR2E3 (nuclear receptor subfamily 2 group E member 3)
- NR2F2 (nuclear receptor subfamily 2 group F member 2)
- NR5A1 (nuclear receptor subfamily 5 group A member 1)
- NR5A2 (nuclear receptor subfamily 5 group A member 2)
- OPRD1 (opioid receptor delta 1)
- OPRM1 (opioid receptor mu 1)
- P4HB (prolyl 4-hydroxylase subunit beta)
- PADI4 (peptidyl arginine deiminase 4)
- PAFAH1B2 (platelet activating factor acetylhydrolase 1b catalytic subunit 2)
- PAFAH1B3 (platelet activating factor acetylhydrolase 1b catalytic subunit 3)
- PAFAH2 (platelet activating factor acetylhydrolase 2)
- PHOSPHO1 (phosphoethanolamine/phosphocholine phosphatase 1)
- PLCG1 (phospholipase C gamma 1)
- PLK1 (polo like kinase 1): DR EC50 uM 1.583 uM
- POLH (DNA polymerase eta): Potency 0.7943 uM; Potency 4.2562 uM
- POLI (DNA polymerase iota): Potency 1.5003 uM
- PPARG (peroxisome proliferator activated receptor gamma)
- PPME1 (protein phosphatase methylesterase 1)
- PPP1CA (protein phosphatase 1 catalytic subunit alpha)
- PPP5C (protein phosphatase 5 catalytic subunit)
- PREPL (prolyl endopeptidase like)
- PRNP (prion protein (Kanno blood group))
- PTBP1 (polypyrimidine tract binding protein 1)
- PTPN22 (protein tyrosine phosphatase non-receptor type 22): IC50_1 1.24 uM
- PTPN5 (protein tyrosine phosphatase non-receptor type 5)
- PTPN7 (protein tyrosine phosphatase non-receptor type 7): IC50 1.24 uM
- RIN1 (Ras and Rab interactor 1): IC50 0.30203 uM
- S1PR2 (sphingosine-1-phosphate receptor 2): IC50 1.274 uM; IC50 1.402 uM
- S1PR4 (sphingosine-1-phosphate receptor 4)
- SAE1 (SUMO1 activating enzyme subunit 1)
- SENP1 (SUMO specific peptidase 1)
- SENP6 (SUMO specific peptidase 6)
- SENP7 (SUMO specific peptidase 7)
- SENP8 (SUMO peptidase family member, NEDD8 specific)
- SMAD3 (SMAD family member 3): IC50 0.038 uM; Potency 0.631 uM
- STAT1 (signal transducer and activator of transcription 1)
- STAT3 (signal transducer and activator of transcription 3)
- TDP1 (tyrosyl-DNA phosphodiesterase 1): Potency 0.4109 uM; Potency 0.5174 uM
- TDP2 (tyrosyl-DNA phosphodiesterase 2)
- TNF (tumor necrosis factor)
- TNFRSF10B (TNF receptor superfamily member 10b)
- TNFSF10 (TNF superfamily member 10)
- TP53 (tumor protein p53): Potency 1.122 uM; Potency 1.2589 uM; Potency 1.9953 uM; Potency 3.1623 uM
- UBA2 (ubiquitin like modifier activating enzyme 2)
- UBE2I (ubiquitin conjugating enzyme E2 I)
- UCHL5 (ubiquitin C-terminal hydrolase L5)
- USP1 (ubiquitin specific peptidase 1): Potency 0.0316 uM
- VCP (valosin containing protein)

Compound: GNF-Pf-2272
